microRNA set: MICA
Species: Homo sapiens
Database: miEAA, NPInter mature

microRNAs (48):
hsa-miR-519d-3p hsa-miR-1224-3p hsa-miR-302c-3p hsa-miR-593-3p hsa-miR-520a-3p hsa-miR-2052 hsa-miR-711 hsa-miR-520d-3p hsa-miR-125a-3p hsa-miR-17-3p hsa-miR-520h hsa-miR-302a-3p hsa-miR-4313 hsa-miR-146b-3p hsa-miR-520c-3p hsa-miR-218-1-3p hsa-miR-520f-3p hsa-miR-519a-3p hsa-miR-512-3p hsa-miR-302d-3p hsa-miR-520b-3p hsa-miR-373-3p hsa-miR-3125 hsa-miR-93-3p hsa-miR-1207-3p
hsa-miR-526b-3p hsa-miR-3140-3p hsa-miR-942-5p hsa-miR-520g-3p hsa-miR-519b-3p hsa-miR-20a-3p hsa-miR-106b-3p hsa-miR-302b-3p hsa-miR-520e-3p hsa-miR-1285-3p hsa-miR-940 hsa-miR-3153 hsa-miR-636 hsa-miR-186-3p hsa-miR-372-3p hsa-miR-3065-3p hsa-miR-519c-3p hsa-miR-106a-3p hsa-miR-3119 hsa-miR-20b-3p hsa-miR-2117 hsa-miR-505-3p hsa-miR-302e
